Organism: Mus musculus
Source: miEAA, GO Annotations indirect mature

microRNAs (1):
mmu-miR-105

microRNA set: protein kinase C deactivation (GO:0042313)
